Ebstein Barr virus LMP1 signaling
Homo sapiens, Harmonizome dataset WikiPathways Pathways 2024

Link: https://www.wikipathways.org/pathways/WP262.html
Set type: pathway
Association: protein-pathway associations from curated pathways
Measurement: association by literature curation

Genes (23):
- CCL20 (C-C motif chemokine ligand 20)
- CCL5 (C-C motif chemokine ligand 5)
- CHUK (component of inhibitor of nuclear factor kappa B kinase complex)
- CXCL8 (C-X-C motif chemokine ligand 8)
- HSP90AA1 (heat shock protein 90 alpha family class A member 1)
- IFNB1 (interferon beta 1)
- IKBKB (inhibitor of nuclear factor kappa B kinase subunit beta)
- IKBKG (inhibitor of nuclear factor kappa B kinase regulatory subunit gamma)
- IRAK1 (interleukin 1 receptor associated kinase 1)
- MAP3K14 (mitogen-activated protein kinase kinase kinase 14)
- MAP3K3 (mitogen-activated protein kinase kinase kinase 3)
- MAP3K7 (mitogen-activated protein kinase kinase kinase 7)
- MAPK1 (mitogen-activated protein kinase 1)
- MAPK8 (mitogen-activated protein kinase 8)
- NFKB1 (nuclear factor kappa B subunit 1)
- NFKB2 (nuclear factor kappa B subunit 2)
- NFKBIA (NFKB inhibitor alpha)
- PDLIM7 (PDZ and LIM domain 7)
- RELA (RELA proto-oncogene, NF-kB subunit)
- TNF (tumor necrosis factor)
- TRADD (TNFRSF1A associated via death domain)
- TRAF1 (TNF receptor associated factor 1)
- TRAF6 (TNF receptor associated factor 6)
